Organism: Homo sapiens
Source: miEAA, NPInter precursor

microRNAs (8):
- hsa-mir-107
- hsa-mir-122
- hsa-mir-137
- hsa-mir-196a-2
- hsa-mir-24-1
- hsa-mir-29c
- hsa-mir-320a
- hsa-mir-98

microRNA set: PPP5D1
